Gene list: Regulation of T Cell Differentiation in Thymus (GO:0033081)
Species: Homo sapiens
Database: Enrichr library GO Biological Process 2026
Set type: genes annotated to a Gene Ontology biological process
Resource: http://www.geneontology.org/

Genes (13):
- ADAM8 (ADAM metallopeptidase domain 8)
- BMP4 (bone morphogenetic protein 4)
- CAMK4 (calcium/calmodulin dependent protein kinase IV)
- CLPTM1 (CLPTM1 regulator of GABA type A receptor forward trafficking)
- FOXJ1 (forkhead box J1)
- GLI2 (GLI family zinc finger 2)
- IHH (Indian hedgehog signaling molecule)
- SHH (sonic hedgehog signaling molecule)
- SOD1 (superoxide dismutase 1)
- TESPA1 (thymocyte expressed, positive selection associated 1)
- TOX (thymocyte selection associated high mobility group box)
- VNN1 (vanin 1)
- ZC3H8 (zinc finger CCCH-type containing 8)
